Organism: Homo sapiens
Source: Harmonizome dataset GO Biological Process Annotations 2023
Set type: biological process
Association: gene-biological process associations from curated gene annotations
Measurement: association by literature curation

Genes (7):
- ASCC2 (activating signal cointegrator 1 complex subunit 2)
- ASCC3 (activating signal cointegrator 1 complex subunit 3)
- LTN1 (listerin E3 ubiquitin protein ligase 1)
- NEMF (nuclear export mediator factor)
- RNF10 (ring finger protein 10)
- TRIP4 (thyroid hormone receptor interactor 4)
- ZNF598 (zinc finger protein 598, E3 ubiquitin ligase)

Gene set: ribosome-associated ubiquitin-dependent protein catabolic process
The chemical reactions and pathways resulting in the breakdown of a protein or peptide encoded by an aberrant message and associated with a stalled ribosome. Degradation is initiated by the covalent attachment of a ubiquitin group, or multiple ubiquitin groups, to the ribosome-associated protein. (Gene Ontology, GO_1990116)
Link: http://amigo.geneontology.org/amigo/term/GO_1990116
